# GO0030041 actin filament polymerization

Organism: Homo sapiens
Source: miEAA, miRWalk GO mature

microRNAs (24):
hsa-let-7b-5p, hsa-miR-1-3p, hsa-miR-101-3p, hsa-miR-10b-5p, hsa-miR-122-5p, hsa-miR-124-3p, hsa-miR-128-3p, hsa-miR-135a-5p, hsa-miR-142-3p, hsa-miR-155-5p, hsa-miR-16-5p, hsa-miR-17-3p, hsa-miR-192-5p, hsa-miR-194-5p, hsa-miR-195-5p, hsa-miR-200a-3p, hsa-miR-200b-3p, hsa-miR-215-5p, hsa-miR-30c-5p, hsa-miR-335-5p, hsa-miR-375-3p, hsa-miR-409-3p, hsa-miR-429, hsa-miR-652-3p
